microRNA set: oxidative RNA demethylase activity (GO:0035515)
Species: Mus musculus
Database: miEAA, GO Annotations indirect mature

microRNAs (26):
- mmu-miR-17-5p
- mmu-miR-1942
- mmu-miR-203-3p
- mmu-miR-297a-5p
- mmu-miR-297b-5p
- mmu-miR-297c-5p
- mmu-miR-298-5p
- mmu-miR-324-3p
- mmu-miR-329-3p
- mmu-miR-342-5p
- mmu-miR-343
- mmu-miR-3473c
- mmu-miR-362-3p
- mmu-miR-362-5p
- mmu-miR-466b-5p
- mmu-miR-466c-5p
- mmu-miR-466f-3p
- mmu-miR-466i-3p
- mmu-miR-466o-5p
- mmu-miR-466q
- mmu-miR-467f
- mmu-miR-501-5p
- mmu-miR-511-3p
- mmu-miR-669c-3p
- mmu-miR-6908-3p
- mmu-miR-713
